SNU840
Homo sapiens, Harmonizome dataset Achilles Cell Line Gene Essentiality Profiles

cell line derived from ovary (Cancer Cell Line Encyclopedia)

Set type: cell line
Association: gene-cell line associations by sensitivity of cell line to gene knockdown
Measurement: relative cell proliferation

Increased fitness (285):
CD207, RPL22, RNF20, GYS2, UGT2A1, VN1R5, EXOSC4, NLRP3, ONECUT1, NAE1, HMOX2, CIB4, ARSA, STX1B, FAS, EIF5AL1, PPP1R8, CLK2P1, CD99, CHD8, CALML3, UBA3, PDCD6IP, CHD9, EIF5A,
DMAC2L, AK2, GLUL, UBXN8, PSKH1, AHCY, TBX3, MC3R, ERP29, AP3S1, NEDD8, HAS1, CHST1, TRPM4, GUCY1B2, AMPD3, DCN, CCNT2, TDRD9, ZNF557, PSME1, HCAR1, DPF2, IL25, SLC10A3,
SEC24B, ACOX1, STAT5A, KLK11, DPP7, SLC17A7, CDK19, LAMP1, SRCAP, ATP1B1, DRD2, SLC1A5, MYO1A, PTGR2, SLC15A4, FUS, SETBP1, QTRT2, LRP1B, SMU1, SPRY4, ELF1, ABCB5, RASGRP3, CAMKV,
PCDHB11, NGB, DNAJC7, PGM1, PLA2G2E, CASP8, EPHB1, SLC5A3, SCAF11, ARID1A, B4GALT2, SGIP1, SLC12A1, BCAR3, EZH2, RAB35, C5, CHRNG, GRIN2B, SIRT1, RSAD1, UVRAG, SLC25A20, XYLB, COX4I1,
TP53, GSK3A, ZNF500, PHF1, SLC28A2, WDR11, ZNF623, SERPINB2, GTF3A, ARPC5, ZBTB26, HNRNPH3, TAS2R50, LOC442028, KIR3DX1, RAB14, RAB21, ASNS, GFOD1, CSNK2B, RABEP1, MARK3, DLK2, GFOD2, TIPE2,
RNMT, FURIN, MCM6, UFC1, POFUT2, SUZ12, GPR32, C1QBP, IKBKB, LENG8, CHRM4, SSTR1, PGM3, CNP, ZNF211, HNRNPA0, NKIRAS2, UQCRC2, SLC9A8, PTPA, RHO, FZD9, SNX15, TRAF3, FMNL1,
KAT2B, TRPS1, SLC16A5, RAPH1, GRIK3, HES4, CARM1, IL12RB1, ACVR2B, C1RL, BPTF, GMDS, DHPS, PDE9A, APOH, IFNA6, SLC5A9, ATF2, GPR83, NCOA4, MBOAT7, RYK, GUCY2F, PPT2, MMP14,
VPS37A, UBQLN4, PRDM5, TIAM1, INTS3, SLC30A9, KNDC1, MBNL1, IRF2BPL, EN2, ARG2, FOXA3, FDPS, KAT7, ROCK2, MED12, COL5A2, LMO7, SUB1, HLA-DMB, MAP2K3, KCNJ11, MEX3C, CBR3, NEUROG2,
CAB39, THOC7, TFPI, APBB3, MDC1, LRP4, PLCD3, CHN2, NKX2-5, SYT13, POP1, CLCNKB, ECD, ELMO3, SLC29A3, GVINP1, PYCR2, GNA13, RLIM, EPM2A, ZBTB3, REG3A, TRIM48, BRD8, TP73,
RANBP9, NEK5, ATP2B1, ATF7, ENSA, PTENP1, ST6GALNAC2, GALR2, ZNF600, MFHAS1, TRIM17, PBX1, RP1, NIN, SNX2, NMRAL1, CACNA2D2, ZNF628, IRF2BP2, FER, TP53BP1, PHKB, POLR3G, GRIA2, SNRPA1,
RHAG, ARPC1B, NUP107, CD72, PRKCZ, ELL, MRM3, GRM8, RHOT2, CACNA1F, SMARCB1, NAA25, HCN3, ORM2, TENT4A, GPX6, ZNF239, TAS2R5, ATP2C2, NR2F6, HNRNPL, S1PR5, USP9X, IFNA16, SGPP2,
D2HGDH, PQBP1, KLF6, PPIL4, POLR3B, LRP3, CCNDBP1, PLCB4, PITRM1, CHRD

Decreased fitness (295):
UBE2D2, CLEC2D, CRK, CYP26A1, RAB20, CWC22, KIR2DL1, ICOS, B3GAT3, RPS3A, SLC16A4, TEAD1, EGFR, MDM4, DKK3, LSM7, TRIML1, EFHB, PSMB1, ATPAF2, LYN, RPL34, H2AC4, CCT5, NAA15,
RIOK1, ZBTB17, FOXD1, UBQLNL, WDR83, PPP2CA, ZBTB24, RYR1, ALDOC, SMAD2, DNAJC12, MBD2, ADAM9, ZIC5, ECEL1, DHRS4L2, GIMAP4, NRGN, SHC1, FXYD1, RPS6, STON1, VIM, SPATA8, CBX6,
FOXC1, CSF2, PPARG, KIF20A, SLC9A2, ARNT, PAPSS2, PRPF38B, PPIL1, DPP3, SRSF1, SARS1, HMGCS2, NUCLEOLIN, HNRNPU, CDC40, SRBD1, SLC10A5, CDC37, ZNF32, RAP1GDS1, CPSF3, PECAM1, DCTN1, SF3B1,
VARS1, RGR, ZNF747, ACP7, TEAD3, TBX4, HOXC13, ART5, MAPK13, ZNF138, NOTCH2, HPCAL1, HIF1A, S1PR2, PSMB7, RAP2A, PDCD1, BATF2, CHAF1A, SFN, ATOH7, NACA4P, RAB34, RAX2, OCRL,
EIF4A1, POLR1B, PRDM2, EEF1A1, TXNL4A, PTPN11, SLC4A2, MYBBP1A, BAG2, CNDP2, TAF10, PRKAB2, RAPGEF1, DHFR, PAN2, TUBB, GPSM1, NCBP3, NPM1, CSNK1A1, BRSK2, ENAM, SULT1C4, RNF25, RHOQ,
ZNF436, NDUFC2-KCTD14, THPO, AKT2, RAF1, MYC, PHACTR3, RBP4, PTDSS1, LPAR1, BCAT1, EIF3G, H2AZ1, PHPT1, CTSG, NACA2, CIB3, CNTFR, PIK3CA, PAFAH1B1, DDX18, SLC35A4, TCEAL1, CYP2A13, CTCF,
ANXA8L1, CHD5, MST1R, H2BC14, SOHLH1, RAB9A, YBX1, PPIE, GNB1L, UBL7, SLC16A8, PRKG2, CACNA2D3, CNKSR2, SLC25A13, HSP90B1, SDHD, TNFSF12-TNFSF13, LSM2, VPS13B, CCND3, TM9SF2, OR10A5, PHB1, TLE3,
ARHGEF3, P3H2, CDKL4, EIF4E, AKR1A1, MMP2, EME1, PLXNB2, YAP1, ERG, CEACAM1, LOC100653162, NACA, CIB2, LARGE2, CCDC146, RPS12, KLF10, FAT4, CAP2, RBM17, PLSCR1, SRRT, AKR1B1, CFD,
EPC1, RNF113A, NUMBL, PRPF8, PI4KA, HS3ST3B1, DHRS13, PLK3, CLASP2, UIMC1, RPN1, LONP1, HMGN2, H2AX, HHEX, PLCB3, PTGS2, KRT17, COPS8, TAS1R1, SLC1A7, BBS1, PGK2, BGLAP, LSM4,
ARRB1, PSMB6, HNRNPAB, KCNE2, AFG3L2, UPF1, DPRX, AURKB, LRPPRC, NUP155, DKC1, CLNS1A, APAF1, ZNF322P1, CD59, MMP25, CAP1, POLR2E, RXFP4, BRPF3, AVIL, USP39, IARS2, RPS14, SET,
FOSB, MTOR, SLC30A8, GLUD2, CRNN, PI4KAP1, MPPED1, HNRNPA2B1, RPS9, SELE, RAC1, CDC25B, PI4KAP2, PRKAA1, PNLIP, SULT2A1, IVNS1ABP, NDOR1, PFDN1, DEFB1, STK32A, GPR142, THOC6, EIF5B, PDPK1,
TESK2, BMP5, STX4, CD96, TNFRSF10D, TUBB2A, HOXC5, TFDP2, NR0B2, BRD4, WFDC12, CALCR, ARHGEF2, SQOR, FBXO34, PRB4, NEB, CADM3, P2RY13, GMIP
